Organism: Homo sapiens
Source: ChEA3 tissue library, lung
Content: genes co-expressed with the factor in samples of this tissue

Co-expressed genes (300):
SCUBE1, EFR3B, SULT1A1, KLLN, MTHFD2P1, EMX2, HMGN1P14, LRRC37A, GPR35, FMR1, DCUN1D3, GPATCH2, CELF4, FBXL17, BCDIN3D, SLC30A7, FGF18, SLC4A1, DPP6, RP5-994D16.11, PPM1N, SLC25A48, SDC3, BAG4, ZNF578,
FGF8, PCNX2, CYCSP35, DAW1, ZNF66, TTC39C, ZSWIM1, GPR85, PPIL6, CPEB1, ADNP, ZNF333, GPLD1, RPS3AP46, AC091493.1, ZNF268, SUZ12P1, RP11-43P5.1, MYOG, GRM3, RP11-113I24.1, ANKRD13D, SERAC1, TRIM72, CCNC,
RP11-93O17.2, FAM76A, FAM110B, GCM1, CNKSR2, TIAL1, RP11-334E6.2, ZNF652, KCNJ3, RSRC1, ACVR2A, PDGFA, SLC26A4, RP11-503N18.5, BAP1, PRCP, LLNLF-187D8.1, KXD1, BPNT1, PPARA, ENPP1, AC083899.1, CELF5, RP11-473P24.2, TOX4,
CDKL1, RP11-451G4.2, AMER3, HAUS5, PTGIR, SYT14, KIAA1210, ABC7-42418200C9.1, KLHL30, MON1B, RP11-354K4.1, FAM234B, TNFRSF13C, PGBD4, BROX, ARID3A, FADS3, OPRK1, SLC2A4, PCDHB1, TIMM50, CTD-2369P2.10, SENP2, LYPD4, CNR2,
MDGA2, SRGAP2B, AC073055.2, TRIM41, DR1, DPF3, SFI1, PAX5, ACVR2B, RNASEH2B, LRRC4C, ARHGAP44, ERCC4, WNT3, SLC60A2P1, NKX3-1, RPGRIP1, U2AF1L4, ZNF280B, SEC63P2, RPS2P45, NMD3, SLITRK1, DSTNP1, ALG14,
ICA1L, ZNF284, MIA2, ELAVL3, CACNG2, UBTFL9, AL513523.1, AL513523.2, PAK3, HINT3, CTD-2062F14.2, SLC17A8, CHST5, SHROOM1, MARVELD3, PCDHGB6, RND2, RAD52, NR6A1, NIFKP4, CT55, ANKS1B, ZNF546, FOXB1, MIGA1,
METTL16, TRPM4, CACNA1A, TRIM45, NTNG1, HTATSF1P1, KIF3B, AHDC1, ZNF100, RHD, TWIST1, PDE11A, RNF150, CCNDBP1, ZNF414, ADH6, RAB2B, SSH1, PIGX, MIR1915HG, ATP7A, DCLRE1C, SYCP3, FKBP9P1, LPIN3,
CSF2RA, OSBPL6, RSKR, ZNF570, IL1RAPL1, RALYL, MS4A2, ANKS4B, KANK1, KBTBD7, LTB4R, MSX1, MAPKBP1, AC000367.1, NLGN3, EBF1, GDPGP1, H2BC26, ARIH1, RP4-569D19.5, GABBR2, GRIN2A, C10orf67, MEMO1, ZNF286B,
RP3-455H14.1, SIX3, CAMK2B, BTBD9, DNASE1, RP11-820K3.2, CTSLP2, CTD-2299E8.1, VAMP2, FAM184B, FGF12, RP11-350G24.2, RP1-34L19.1, ZNF70, LMO3, USP27X, COMMD4, GCNT4, NEUROD1, RP11-703I16.3, ZNF320, SPATA4, KAT8, SIAE, MOGAT3,
ROR1, CADPS, ZC2HC1C, NEK8, PCDH9, DAAM1, NOX4, NOG, RP11-480O10.2, SPMIP5, RP11-628J14.1, SPATA17, WIPF3, PER2, THRB, PARD6B, MYH7B, KCNMB4, SYT12, ABCD4, NPAS3, OR8B7P, TCEANC, LGI1, SHOX,
AFMID, MS4A10, CDH4, RP11-324H7.1, RREB1, RNF122, B4GALT1, NOVA1, TRIM59, COA6, ZNF483, RP11-123C21.2, IBA57, GPM6B, PLD5, PRLHR, TTI2, MARVELD2, BCL10, AC013470.6, UBTFL11, PRKN, RBM22P2, FBXO48, TRIM38,
MIMS1, EEF1A1P31, PCDHGA10, VDAC1P8, ZBTB20, OR5H1, COMP, CD47, AC004386.4, HDHD3, AC008686.1, FANCD2, MARCKSL1P2, LILRA5, BLTP3A, KB-1980E6.2, RBFOX3, ASAP1, ZNF778, FOXP2, HSP90AB7P, TIPE1, SLC41A2, RAB30, KIN

Transcription factor: USF1 (upstream transcription factor 1)
